GO term: oxalate transmembrane transporter activity
Species: Candida albicans SC5314
Database: Gene Ontology annotations
Description: Enables the transfer of oxalate from one side of a membrane to the other. Oxalate, or ethanedioic acid, occurs in many plants and is highly toxic to animals.
Identifier: GO:0019531
Synonyms: oxalic acid transporter activity
Parent terms: is a dicarboxylic acid transmembrane transporter activity
Aspect: molecular function
Evidence codes: ISS sequence or structural similarity

Genes annotated directly (2):
- CAALFM_C307850WA (uncharacterized protein): enables, ISS PMID:19055746
- CAALFM_C404250WA (uncharacterized protein): enables, ISS PMID:19055746
